# GO0005547 phosphatidylinositol 3 4 5 trisphosphate binding

Organism: Mus musculus
Source: miEAA, miRWalk GO mature

microRNAs (15):
mmu-let-7b-5p mmu-miR-101a-3p mmu-miR-136-5p mmu-miR-149-5p mmu-miR-17-5p mmu-miR-181a-5p mmu-miR-19b-3p mmu-miR-24-3p mmu-miR-301b-3p mmu-miR-340-5p mmu-miR-34b-5p mmu-miR-425-5p mmu-miR-541-5p mmu-miR-709 mmu-miR-7b-5p
